# Arthrogryposis renal dysfunction cholestasis syndrome

Organism: Homo sapiens
Source: Enrichr library Rare Diseases AutoRIF Gene Lists
Set type: genes associated with a disease
Resource: https://amp.pharm.mssm.edu/geneshot/

Genes (21):
ABCG8 ARC BCR CD83 COL1A1 COL1A2 IL1B ITCH LYST NBEAL2 POLE RAB11A RILP TGFBRAP1 TLR2 VIP VIPAS39 VPS11 VPS33A VPS33B VPS39
